Organism: Rattus norvegicus
Source: Gene Ontology annotations
Aspect: biological process
Evidence codes: IEA electronic annotation; ISO sequence orthology

Genes annotated directly (3):
- Cxcl12: involved in, ISO
- Oxsr1 (oxidative stress responsive kinase 1): involved in, ISO
- Stk39 (serine threonine kinase 39): involved in, IEA; ISO

Further genes annotated to more specific terms (4):
- Wbp1l (WW domain binding protein 1-like)
- Entrep1 (endosomal transmembrane epsin interactor 1)
- Cxcr4
- Trem2 (triggering receptor expressed on myeloid cells 2)

GO term: chemokine (C-X-C motif) ligand 12 signaling pathway
The series of molecular signals initiated by the binding of the chemokine CXCL12 to its receptor on the surface of a target cell, and ending with the regulation of a downstream cellular process, e.g. transcription.
Identifier: GO:0038146
Synonyms: CXCL12 signaling pathway; SDF1 signaling pathway; stromal cell-derived factor-1 signaling pathway
Parent terms: is a chemokine-mediated signaling pathway
Child terms with annotated genes: CXCL12-activated CXCR4 signaling pathway (5)
